regulation of toll-like receptor 6 signaling pathway
Macaca mulatta, Gene Ontology annotations

Any process that modulates the frequency, rate, or extent of toll-like receptor 6 signaling pathway.

Identifier: GO:0034151
Synonyms: regulation of TLR6 signaling pathway; regulation of toll-like receptor 6 signalling pathway
Parent terms: is a regulation of pattern recognition receptor signaling pathway
Regulates: regulates toll-like receptor 6 signaling pathway
Aspect: biological process
Evidence codes: IEA electronic annotation

Genes annotated directly (1):
- TREM2 (triggering receptor expressed on myeloid cells 2): involved in, IEA
